miR-151-5p
Homo sapiens, TargetScan Human 7.2

Method: predicted from conserved seed matches in 3' UTRs; 8mer sites are usually the strongest, then 7mer-m8 and 7mer-A1

Predicted targets whose best site is 7mer-a1 (1):
IL1RAPL1

Predicted targets whose best site is 7mer-m8 (7):
ASB6, CASZ1, FBXO28, MTX3, N4BP1, SOX12, ST20-AS1

Predicted targets whose best site is 8mer (2):
- VIRMA (vir like m6A methyltransferase associated)
- RALGAPA1 (Ral GTPase activating protein catalytic subunit alpha 1)
